negative regulation of interleukin-1 alpha production (GO:0032690)
Mus musculus, miEAA, GO Annotations mature

microRNAs (1):
- mmu-miR-181a-5p
